# LCOR (ligand dependent nuclear receptor corepressor)

Organism: Homo sapiens
Source: ChEA3 tissue library, ovary
Content: genes co-expressed with the factor in samples of this tissue

Co-expressed genes (300):
RC3H1, ZBED6, RPL10P5, CTTNBP2NL, RNF2, BIRC6, OR1D3P, AC097463.1, STX12, CSNK1A1L, PPP1R9A, CTB-179I1.1, IGHV3-20, RPS20P5, RP11-195C7.2, HNRNPA1P59, HLA-DPA3, AC097533.1, EIF2S3B, OR8B8, EDNRA, NPL, AGGF1P5, MINDY2, TEKT4,
TNKS2, ALMS1, LPP, C9orf72, RO60, RP11-46P12.1, ZNF14, LINS1, ODCP, ZC3HAV1, TRAV1-2, INO80D, YWHAZP2, CACUL1, KIDINS220, RMND5A, TNRC6B, CTC-421K24.1, POC1B-GALNT4, TMEM132C, MKLN1, ATF7IP, TRIM38, BMPR2, AKAP9,
OTX1, NUDT6, ZNF518A, FRMD4B, PRR14L, PTEN, VPS13C, SAPCD2P2, SHOC2, ZNF678, MGAT4A, FNDC3B, USP34, ZDHHC13, TMEM167B, SKIL, MYO9A, AC069213.4, WAPL, RP1-152L7.8, CNGA3, RP4-799P18.5, SGPL1, ASH1L, PLXDC2,
ZBTB20, PATJ, KYNUP2, KMT2C, MAP3K1, AFTPH, NUDT3, FBXO43, ZNF292, PHETA2, ZC3H11A, ARID5B, ETV3, HIVEP2, WDFY3, GTF2I, MACF1, HMGB1P38, LIMK2, ZNF680, PAN3, ASNSP6, NCOA1, USP54, PARP1P1,
GOLGB1, RP11-65B23.3, FAF2, BLTP1, BMPR1B, TBL1XR1, ZKSCAN1, PUM1, KLF3, DDX6, DICER1, SECISBP2L, RP11-366M4.14, GDAP2, HSPE1P13, OR2A7, STK3, DNAJB8, PDHA1P1, FNBP1L, PAGE4, OR8B10P, HIVEP1, RPL35AP23, OR8B5P,
CFTR, RP11-632K21.7, FOXO3, TPI1P3, UBN2, CLEC2D, GLUL, TMLHE, AP000769.1, CEP112, SPG11, KRABD5, LNPEP, ADAM28, ZNF148, ATP1B2, TOR1AIP2, AC011515.2, RBPJ, SUSD6, DNAJC16, PHIP, SYNE2, FNIP1, MSL2,
GCC2, VPS13D, LNPK, ZNF451, DAAM1, TM2D3, RIF1, SOD2P1, ARID4B, TULP4, DNAJB14, IFNAR1, AP5M1, ZNF33A, AFF4, TRIP11, SETX, DSTYK, SERINC5, REST, AC002366.3, TYW5, LATS1, STAG1, LCP1,
ZC3H6, VDAC1P11, PGGT1B, PRPF40A, GPBP1, ETV6, SON, PGM2L1, REV3L, UBXN7, SOS1, RNF24, RP11-182I10.2, ATP2B4, MARK2P4, UNK, CERS6, CICP23, MAP3K8, VCPIP1, THRAP3, TCF4, EFCAB14, MORC3, ABHD16A,
RP11-767L7.1, DMXL1, SCAF11, CLOCK, VPS53, RP11-114M1.3, CD2AP, OTUD7B, ATAD1, RP11-428F18.2, ZNF644, ZNF761, DYRK2, NSD1, ARMC8, SENP5, PHC3, DCUN1D1, LIN7C, UBXN2B, CAMK2D, MAST4, ARRDC3, TRIM39-RPP21, EPM2AIP1,
GZMK, ZMYM4, RP11-420K10.1, KCTD12, ARFGEF2, EPC1, MTND4P32, RAB3D, EXOC6, OR7E5P, DENND4C, UBR2, NEK4, RP5-1050K3.3, MIER1, SMAD5, OCLN, GNRHR, SNX13, ELF1, ASXL2, TMEM33, TFDP3, ZNF800, FGD4,
RALGAPB, AGO4, CXADR, RP11-629O1.3, ZNF33B, LCLAT1, ZMYM2, IDE, ST8SIA4, CREBRF, MTF2, TM9SF3, PLEKHG1, ERV3-1, ABCA1, SLF2, KDM7A, HSPE1P11, EDEM3, MUC16, ENPP4, PARP14, PRB4, PIGM, KLHL28,
ING3, CREB1, PKN2, MOB1A, PARP8, USP6NL, GPBP1L1, NANOGP2, HDAC9, PIAS2, ZNF91, LMBRD1, ZNF808, ITGB8, SNRK, RAB11FIP2, RP11-351O1.4, ZBTB44, RP11-19G24.2, RAPGEF6, RP11-420A21.1, GFOD1, MOB1B, HELZ, KDM4A
